Organism: Rattus norvegicus
Source: Rat Genome Database disease ontology annotations
Evidence codes: ISO sequence orthology; ISS sequence or structural similarity

Genes annotated directly (1):
- Kcnc1 (potassium voltage-gated channel subfamily C member 1): ISO from OMIM; ISO from ClinVar PMID:17576681; ISS from MouseDO

Disease: progressive myoclonus epilepsy 7
A progressive myoclonus epilepsy characterized by onset of severe progressive myoclonus and infrequent tonic-clonic seizures in the first or second decades of life that has material basis in heterozygous mutation in the KCNC1 gene on chromosome 11p15.1.
Identifier: DOID:0111447
Synonyms: EPM7; KCNC1-related condition; KCNC1-RELATED DISORDER; MEAK; myoclonus epilepsy and ataxia due to potassium channel mutation; PME type 7
Parent terms: is a autosomal dominant disease; is a progressive myoclonus epilepsy
